Transcription factor: ZNF775 (zinc finger protein 775)
Species: Homo sapiens
Database: ChEA3 tissue library, upper GI
Content: genes co-expressed with the factor in samples of this tissue

Co-expressed genes (300):
TGDS, ATP5PDP4, KCTD9P4, RP11-44F21.4, PCMTD1P2, RP11-365D9.1, RP3-405J10.5, RPS10P28, RP11-392P7.1, PAOX, PRR5L, ALOX5, WFDC2, FSTL4, RP11-543B16.1, SINHCAFP2, FBXL13, SIDT1, SLC6A8, RPL35P1, TM9SF3, RP11-468N14.11, SH3RF2, CHN2, ADGRG7,
LYN, RPL17P20, RP11-678L1.1, CRACR2B, RPEL1, RP11-566K19.8, SUMO4, FUT3, DBIL5P2, GNAQP1, NAP1L4P1, TRIP11, C2CD2, GTF2IRD1P1, RAX2, RPL32P3, RP11-403N16.5, MAPDA, FBXL4, EIF4A2P3, AC011742.3, AP005901.1, OSBPL5, AC073072.1, ZBTB5,
RP11-550C4.4, RIMKLA, ZSWIM3, SNRPGP14, TCTA, PKNOX1, RP11-377D9.1, AC000374.1, RP13-685P2.7, NPM1P43, CT45A5, LXN, AC073135.8, CICP6, CT45A10, PEX3, NUCLEOLINP1, AC068533.7, SCGB1A1, COMTD1, RP11-102M11.1, RAB11FIP1, PLIN1, RP11-616K22.1, DCLK3,
ACTR3C, HSP90B2P, ANKRD31, RAX, AKAP1, RP1-168P16.3, STRBP, DERL3, AC091493.1, C9orf43, AC004556.1, GPR68, TFF3, CTD-2061E19.1, SYNGR2, RNASET2, OR8B1P, FAM76A, MTND4P32, ZNF613, HNRNPA1P3, BBS12, ALCAM, SLC13A3, FOXD2,
FAM131B, RP11-446P9.1, DHRS12, HES5, ETFDH, MS4A4E, TMEM109, ANKZF1, FFAR1, KMT5C, RP11-369K16.1, NOP56P3, KRT42P, NXF2, GGPS1, SMIM45, CEP70, HMGB1P24, MPP7, PARP16, RP3-403A15.5, PCF11, RPL12P1, RP11-546M4.1, LARS2,
SLC66A1, HMGCLL1, SCAND3P1, PLA2G10, CYP2R1, GRIPAP1, TBPL2, CLDN3, NXF4, MTMR3, DLX5, UNC13A, STXBP5L, STK35, HOXC6, PARP4P2, THRAP3P1, TNFSF11, HRAS, OOEP, MAGEL2, NTSR1, SPDYE9, ZNF141, PDLIM1P4,
SPDYE11, ZDHHC6, PIKFYVE, MBL1P, SLC12A7, ABRACL, SEPTIN7P8, FAM186A, CENPS, TCEAL6, UBE2V1P2, LMX1B, ELF5, HIP1R, C8orf89, KIAA0930, RRBP1, DNMT1, PTPRO, FBXL8, CXCL13, UCHL3, CTD-3105H18.14, DIS3L2, GREB1L,
SLC22A23, BOLL, PISD, SCARF1, HELLS, RHOV, TBX1, ZNF184, POMP, LURAP1, ARHGEF10L, WWC2, PYCARD, CDK15, YIPF1, SOX10, RP11-12J10.3, TMEM115, DNAJC16, SPMIP8, TEKT5, SATB2, MYH13, REEP4, TMEM151A,
TMEM140, RP11-958N24.1, TLCD5, MAP3K5, MYCL, CAMKV, OLIG3, RP11-51C14.1, TMEM183A, SPDYE10, TPSG1, AC004813.1, TMEM169, ERV3-1, PPP1R12C, RP11-432F4.2, INPP5J, PTGDR2, RP11-49P4.7, RP11-107F6.4, TRAF6, CCDC43, RP11-1079K10.1, F7, CD58,
OR13A1, CYP2C8, RAP1GDS1, RGS13, AC079767.3, PLA2G1B, MTND5P28, SAP18P2, ARVCF, DOP1B, PTPRN, MS4A15, BRD7P2, CD200R1L, SH3GL2, CWC25, ATF5, MIA3, ISM2, CDC20B, ENGASE, DEFB108B, TMEM63A, TRARG1, DAZL,
ABCC13, C4orf36, CHRNB4, ZNF114, NADK, PTPN23, TAFA2, RP1-39G22.4, IGSF9B, AC009014.3, CTC-260E6.2, OR6C4, RP3-509L4.3, NDUFB4P3, RP11-93H12.3, SEMA4C, RP11-296O14.1, RP11-451O13.1, NHS, TMTC1, AC245015.1, NOXA1, GAPDHP39, RNF43, CTD-2315A10.2,
CACYBPP2, ECEL1P1, PDHA1, ZNF248, AMOT, ADAMTS7P1, RP11-672F9.1, AC087163.2, RP3-401D24.1, LRRC74A, CEP57L1P1, FRMD3, KYAT1, USP47, TMA7, RPL31P49, RP11-941H19.2, RPL21P109, RP11-678D18.1, PLEKHM1P1, CTC-448F2.3, RP11-45M22.4, HNRNPA3P9, RP1-309K20.6, NKAPD1
